Organism: Rattus norvegicus
Source: Rat Genome Database disease ontology annotations
Evidence codes: ISO sequence orthology

Genes annotated directly (4):
- Col2a1 (collagen type II alpha 1 chain): ISO from ClinVar PMID:20179744
- Ggcx (gamma-glutamyl carboxylase): ISO from ClinVar PMID:25741868
- Pros1 (protein S): ISO from CTD; ISO from OMIM; ISO from ClinVar PMID:10063989
- Vwf (von Willebrand factor): ISO from ClinVar PMID:12649144

Disease: autosomal dominant thrombophilia due to protein S deficiency
A protein S deficiency characterized by reduced serum protein S levels and recurrent venous thrombosis that has material basis in heterozygous mutation in the PROS1 gene on chromosome 3q11.1.
Identifier: DOID:0111900
Synonyms: hereditary thrombophilia due to protein S deficiency, autosomal dominant; THPH5
Parent terms: is a autosomal dominant disease; is a protein S deficiency
